low-density lipoprotein receptor complex
Homo sapiens, Gene Ontology annotations

A plasma membrane protein complex capable of low-density lipoprotein particle receptor activity. It may also bind xenobiotic toxins and deliver them into the cell via endocytosis. While most substrates get degraded via the endosome the receptor is recycled to the plasma membrane. It may also act as a transducer of intracellular signal pathways and often acts in corporation with other cell-surface receptors.

Identifier: GO:0062136
Synonyms: LDL receptor complex; LDLR complex; low-density lipoprotein particle receptor complex
Parent terms: is a cargo receptor complex; is a plasma membrane protein complex
Aspect: cellular component
Evidence codes: NAS non-traceable author statement

Genes annotated directly (1):
- LRP1 (LDL receptor related protein 1): part of, NAS PMID:18566402
